Organism: Homo sapiens
Source: TISSUES (Jensen lab), knowledge channel; confidence from 1 to 5
Aspect: BrendaTissueOBO

Genes annotated directly: confidence 4, UniProtKB-RC (2718):
ACTR3C, TLCD5, ALKBH3, EDC4, HOXD3, ARRB1, PTP4A1, TRAPPC9, C19orf33, AKAP13, CMSS1, DHRS9, FGF18, DHRS7B, TRARG1, HSPBAP1, LMNA, PRPSAP2, PDIK1L, IL36B, IRX1, RIBC2, UNC45A, ZDHHC13, KIF20B,
ALAS2, KCND3, PDGFRL, ALCAM, SNED1, SPATA18, RAMP3, SRC, LANCL3, MAGED2, DPY19L3, FEM1C, TICRR, LRRC8E, EIF3M, HRH1, MYNN, EDNRA, SURF6, ICAM4, CFAP47, HDX, PHF20, DEFB103B, HOXB6,
GAB3, EMCN, CTDSPL, PEX16, LIPH, GPA33, ZNF461, ZFYVE16, COX19, NR4A1, FAM114A1, CENPO, VEGFD, PPME1, GNG10, PLD3, DFFB, IARS1, TXNL1, MBNL3, CALCRL, PELI3, RASAL1, ACAT2, AKAP14,
CDCA8, PROS1, FAM32A, ATP6V0A4, CD1B, XPNPEP3, CXCL8, IFITM2, TYSND1, RSPO2, PTGER4, RSL24D1, OPHN1, ZNF408, MAPK13, CEP97, STYX, TIAL1, AFTPH, COL21A1, RFC4, ZNF787, LOXL1, SIN3A, CLCA2,
PSAT1, STXBP3, DOLPP1, NDFIP1, TCF12, DICER1, SEMA3E, CXCR4, ZNF207, ATP23, SOD2, BFAR, KIFBP, HAX1, CLOCK, PTGES2, TIMM8B, FSTL4, TLE6, ATP6V1D, OS9, ADIPOR1, SPOCK3, MRPL9, DEFB125,
IL13RA2, LAPTM4B, TNFRSF10D, TLR4, ISY1-RAB43, SNU13, MTMR4, ATF1, TAF2, RUNDC3A, DLX5, H2BC8, TMEM176A, RBL2, ARL6, KIF11, DNASE2B, AGTR2, GIMAP5, TAGAP, SLC25A25, CFC1B, TOPORS, FUT8, GNG11,
MXD4, CBLL1, VRK1, DEDD2, FSCN1, HSD17B10, GSS, PIGS, TBC1D22B, RAB20, DDX39A, FZD7, P4HA2, VDAC1, NFE2L2, SLC5A1, DUSP10, PRKCSH, RABEPK, CEP152, KLK14, STC1, ZNG1A, ODR4, BAG4,
SMIM12, EMC7, GRINA, PPM1A, DAZAP2, LARP1B, TAF7L, GAS6, CCNL1, PRPF38B, CREBRF, LEAP2, MRPS24, HBA1, CLCF1, TMPRSS3, IL2RB, NDFIP2, NOP16, GOSR2, BLMH, DPEP2, TRIM38, LDB2, THOP1,
LTF, GPR155, FCHO2, GSTM4, RPS27A, CCT5, GDI1, DNAJA3, APBA3, PSMB7, VEGFC, RGL3, SAMHD1, RPS11, FGF21, NCOA3, PCBP2, RAB29, INTS6, SDF2L1, PARK7, AP3M2, PNPLA7, MAPRE2, GPX4,
SLC17A8, CAMK2B, ARL6IP6, ANKRD49, CLK2, MRRF, SMOC1, AP4B1, PURB, FXYD1, PRKCH, LAS1L, SLC15A2, RPUSD4, MTRR, FUS, PSMD2, UBC, POPDC1, MUC1, EDNRB, LPXN, SFTPC, SLC25A19, LRRC8A,
SCFD2, S100A12, ZNF598, CDHR2, SH2D2A, METTL4, CRLF2, TSGA10, COL8A1, LRP10, CYP20A1, ACY1, MCC, LRR1, PLA2G4E, ZMAT5, YIF1B, ANXA1, IK, MTHFR, STMN1, ABCG4, GBP6, MORC3, MED28,
UGCG, RAB31, GPAA1, GGTLC1, AHSA1, SDC2, HEY2, PSMD14, PFKFB2, DEFB103A, TMCO6, ANKHD1, SAT1, SDHD, DNAH6, OGDH, COTL1, PPP2CA, KLF9, ICAM3, DTNBP1, RAB3A, RAB8B, DNAH9, PNPLA4,
POLR1E, VPS51, TMEM184C, USP8, RPL18, ST6GALNAC4, S100A9, FDFT1, USE1, FKBPL, DCTD, ECT2, DDX6, SPEF2, VIRMA, OIT3, CASP12, KDM4C, DMAC2, HMGCS1, CYP4B1, PTBP2, VILL, RBMX2, RUVBL1,
CHRND, UBE3C, GK5, AZIN1, PGAM2, HCST, TRABD2A, PA2G4, MAL, SH3GLB1, MUC5B, ZNF626, RAB5C, GALNT2, FPGS, CKB, NFE2, RASSF8, ITGB4, TEX101, SLITRK6, RAB3C, TMEM59, PTEN, EI24,
CCPG1, RALA, VAMP5, TBC1D22A, XPO7, GSTA2, PRP4K, SLC25A17, HABP2, MIB2, GPR173, DEFA4, PEBP1, GRAMD2B, GRPR, SCG3, LCN1, HOXC6, H3BM72_HUMAN, SLC60A1, SLC25A6, SLC16A4, ZNF12, IL1A, DDX23,
PHB1, CKAP4, MATN1, SIRT6, BTLA, MPZL3, SMARCA1, CHD7, HECW2, RADIL, DUT, KIF7, DKFZP686D09174.1-001, COQ2, ZDHHC17, UBR4, TCIM, EPRS1, DHX34, OSBPL2, PUF60, ATAD1, NBL1, APEX2, PLEKHB2,
MIB1, OGFRL1, ZNF37A, NICN1, TFEB, PIGV, PTGIR, SMARCD2, DCUN1D1, VPS28, ZFR, CLEC12A, AFAP1, SCRN3, PDCD5, CCDC81, SCNN1G, ACAA2, TDRD1, TOM1L1, S100A3, TLR2, H0YGG7_HUMAN, PHOSPHO2, PCNT,
ECSIT, WDR59, SCGN, SLC7A3, DDI2, VPS39, PBLD, FOXK1, CANT1, MGAT4A, NXN, WASHC5, EVL, PLEKHG5, FZD10, ARSG, CDH19, IKBKB, MMS19, DEFB118, PDK2, GCNT1, TMEM45B, NKIRAS1, NDNF,
NKX2-5, GRAMD1C, GIMAP4, SLC35D2, STOML1, SERPINE1, TMEM203, EYA2, CDC45, NOS2, UNC50, PLA2G10, PTGR3, GIPC1, SSR3, CCNT2, EGLN3, E9PME4_HUMAN, AP4S1, RNF183, ADCY4, FRAT1, SACK1D, NEDD4, IDO1,
HSPB1, C12orf57, PRCC, SNX18, HDAC9, ATP5MJ, FAM111A, CH25H, MOGAT2, CXXC5, SLC19A2, ARFGAP3, UBE2I, GPKOW, RPSA, MAGEA3, PEX1, ECE1, ARF6, VPS50, OR51E1, ADAMTSL1, PUS1, ZNF528, CNIH3,
ELAC2, ACE, ATG14, PLAAT4, PRKACB, CENPT, CLEC3B, LDLRAD1, BPIFA1, BATF2, AFP, IL37, SMIM19, CC2D1A, SMN2, NDST1, PLEKHA8, LARP4B, PRCP, SPTAN1, PLD5, ZFTRAF1, CABP4, UBAC1, CCL18,
MCM7, MED19, EEF1AKMT3, MON1A, ABCA3, SLC3A2, NIPSNAP2, KLF6, PLA2G2F, TMEM92, NUMB, MAVS, PNRC2, PLK1, PIGK, DCBLD2, CLDN11, BCAT1, GPR162, SKA2, BCAT2, WWP1, TRIM13, SRM, TWSG1,
GPR132, SH3BP5L, SGCD, HINT3, PSMD4, KCNJ8, LPAR2, HACL1, RBM18, PFKFB3, NKX2-1, SLC34A2, CDC34, ZNF557, TRPA1, CYB561, SPARCL1, CSGALNACT2, ADAMTS14, DNAL4, SLC11A2, GABRP, RBM14-RBM4, PRKX, NDUFA7,
ZNF460, ALKBH8, POLR2E, E2F5, SCNN1D, CD274, INCENP, CD2BP2, PARL, CACNA1B, RBM48, GFRA3, GRP, ZFYVE26, ATP5MC1, TBCC, ARSK, C6orf58, CHRFAM7A, SPIN3, HBE1, HTR3A, SLC23A2, GBGT1, BCL2L2-PABPN1,
SELENBP1, DNAJA4, ZSCAN9, BASP1, DGCR2, RGS12, ARPC1B, MPDU1, SYF2, EEF1A2, TMC3, CYB5R1, DNAH7, PIP, TNFAIP3, ADORA3, CYTH2, SRP54, EDN3, THTPA, TCIRG1, IL6, ERI3, PSMA4, MAP6D1,
RAPGEF4, SURF4, PLAT, ATF7IP2, DCANP1, AVPR1A, UBB, IL1B, FMO5, ZNF337, TSPAN32, IHH, UBXN2B, DNAJB1, ZMYND10, ZNF14, MT1E, ECHDC3, ST8SIA4, ABHD3, PSMA2, CDK5, YPEL2, RPA2, CCL19,
EFHD1, USP5, MYZAP, FUT3, PLEKHA5, NAT9, PGD, RPS17, SLC22A5, GLG1, CCR2, BCKDK, CRIPTO, SMAD7, SKAP2, RNF34, ELMOD3, DMAC1, KCNK13, TAF11, ZNF263, RNF213, TNFRSF11B, H2BC7, DDIT4L,
TC2N, VEGFA, TBL3, TMEM176B, PLK4, ABCA13, KPNA3, NCKAP1, FZD6, SRSF3, CHIA, ZNF496, DCAF11, NCAPH2, TFB1M, TMEM116, GLIS1, CYC1, DIO2, EDEM3, UBE2V1, PIP4P1, PSMA7, APLP2, STXBP2,
BRCC3, HNRNPA1, SCAF4, VRK3, GCNA, PDGFC, IL5RA, PCDHB13, ADAMTS8, H2AC6, IFT122, LMO4, CCRL2, SSR2, ACADVL, ZNF839, TOP1, FOXM1, NAA20, FKBP9, MAD2L1, ARCN1, FCGR2A, SH3BGRL3, WWOX,
SLC35A2, TUFM, RRP7A, DCUN1D3, PSMC3, ADAM9, BRD9, NASP, GNL3L, UTP23, SRGN, ATP5MG, ZBBX, RPL37, POLR2D, DHRS13, IRF2BP1, AKAP9, DNM1L, GPR87, FBP1, PAXBP1, BCL2L2, KDELR1, CRNKL1,
PLAGL1, ALG10, GRN, DCTN5, FBXW2, MRPS21, SCTR, SERINC4, RNPEP, ABHD6, ARHGAP39, ETS1, RFWD3, ZKSCAN4, CKMT1B, CRLF1, STPG1, SLC30A8, TRAPPC12, ANKRD13D, PTTG1IP, ANKFY1, C3AR1, SOX5, SLC41A3,
AK4, COX7A2L, CYP1B1, RAI2, MSLN, ETV1, MAST4, SEC16A, MYOF, IFT46, ASRGL1, PIP4K2B, SELENON, CDKN1A, TNNT3, GADD45GIP1, CEACAM8, SGO1, ST3GAL2, CD99L2, ZCRB1, STATH, ENSA, ISY1, RNF5,
TMEM212, DCXR, DEFB104A, LGI1, CEP20, FGFR1, CD109, FARSA, DNAI1, CDC42EP2, PTH1R, SCLT1, GPC1, EMP2, SLC9B2, PIK3CA, SLC43A3, EIF3E, CCDC39, PNO1, ZNF844, PCDHA4, TRIM58, ZNF75D, IRF2,
PCBP3, HNRNPA0, SVBP, PIGL, KRI1, WLS, RPA3, ILF2, IRX2, FLCN, MAP3K19, ERP27, SEC61G, TUBGCP4, TNFRSF6B, CADPS2, EIF2B4, GART, PAM, SQOR, GRHL1, HADH, TMEM243, MTHFD2L, ABI3BP,
ZNRF1, PIN1, RGS13, PTBP1, ANAPC5, WTAP, NFKBIZ, ZNF576, PHF13, UBQLN2, CIMAP3, PCM1, TM4SF18, TPGS2, FRAT2, ATP8B2, GNPAT, SHISA2, TUBG2, OXT, BARX1, QSOX1, ZNF136, WDR46, DNAJB11,
ZNF655, UBE2G2, FZD4, ZNF589, SH2D1A, FDX1, SFN, CCNJL, CBS, KANSL1L, HECTD4, DAZAP1, PAICS, MAP3K5, FAM89B, SYMPK, CIAO2A, FBXO22, CHLSN, ZNF174, TSPAN4, GGACT, GSTT1, HOMER2, CSTPP1,
FZD1, ING4, FERMT2, GJB4, TMEM184B, BDP1, EED, NDUFB2, ZFAND1, ZNF317, PTGES3L-AARSD1, BUB1, FADD, FDXR, POLE3, ADGRL1, UBL4A, C14orf119, CRELD1, CANX, SLC35B2, LRFN3, ING2, PTGFR, ACP5,
FAM222B, CES1, SMIM7, ST6GAL1, LETMD1, STOML2, P3H2, SZT2, CYP4F3, PHGDH, CREB5, CALM3, ZNF296, RPL5, NSMCE3, GSTT2B, TCF7L1, LTBR, PSMD13, UQCRC2, CCNE2, EFHB, KRT81, WDR5, RUVBL2,
TENT4A, TBX5, HTR3C, CDC40, KIF22, BPIFB2, PARP9, NT5C3A, FOXJ3, C3orf49, RIOK1, GRAP2, CTNNA1, ARHGDIA, NCK2, CIPC, CD300E, ZNF181, SLC16A14, TSPEAR, MBOAT2, GLA, APBB2, CDKAL1, TMEM101,
APOC4, FAM120A, TRAPPC4, MRS2, KPNA4, PABPC1, UCHL3, TIGD3, ZNF410, ENO1, ZNF593, SEC22A, STX4, PTGS1, ANKMY1, ZBTB7A, SLC30A6, RMC1, MIER1, UTY, TBC1D4, MLLT11, GPX3, ZNF85, TRPS1,
ARF5, SPIN2A, KBTBD8, FAN1, SIRPG, TIE1, APOO, CEND1, PDGFRA, TMEM204, HEXIM1, FEN1, EIF3D, ZFHX3, NTHL1, ZBTB25, LAP3, VIPR1, CXCL3, SUB1, EEF1D, WDR24, SF3B2, PEX11A, CMTR2,
APTX, LUC7L, COLEC12, SAE1, BCAR3, ZNF79, ACKR1, TWF2, ETFDH, MIMS2, GATA4, NXF1, ZNF667, DCLRE1A, EIF3F, PRPSAP1, MUC7, MLF2, SCAF1, CHRNA3, ZNF773, PAFAH1B2, CDC16, ZNF514, GIMAP1,
CLDN19, ATXN2, HIKESHI, TFB2M, ZNF573, RETREG1, CAST, SCGB3A2, FBXL14, RUSC1, PSMD3, SNX31, SMN1, SULF2, NUDT12, RRP1, MAPK6, SLC35A1, BRK1, DHRS12, VAPA, NR0B1, SEPTIN5, DEUP1, ABCF2,
PURG, CASK, WDR26, CLIC2, NAA10, SERPINB1, BCAP31, B2M, VBP1, CDCA5, SLC25A3, MUC5AC, SUFU, EMB, ZDHHC21, GZF1, CFAP68, NRIP2, SIRT2, CD163L1, ELOA, PTPN14, MTFR1, PPIP5K1, LZIC,
MOB3C, KCNK5, G6PD, AOPEP, SGTA, CLTB, GSTT2, U2AF1, LAMTOR2, ALDH3A2, MAT2A, PILRA, H0YN99_HUMAN, ZNF222, DAGLB, PEX13, TMEM71, SLC12A8, MFN1, IL3RA, BLCAP, DMGDH, KRT8, SULT1C2, BDH1,
EEF1G, KLRC4, DLC1, RANGRF, ARG2, NIFK, ODAD1, TRIP4, ZNF133, DMBT1, SAMD8, TMEM52B, COQ9, TFF3, WBP1, MACC1, NDUFAF3, IP6K2, UNC5B, GATD3, PCSK2, ALOX15, PHPT1, RNF145, POP4,
DYRK4, SPAG17, STING1, CLSTN2, EPS15, GIMAP2, IL27, PDGFD, SCYL2, SPCS2, DCAKD, INTS3, RPUSD1, CRISPLD1, RGS4, IREB2, PC, SAMD1, SSRP1, MRPL16, PARVG, GP1BA, MOK, CERS4, SPMIP6,
DLGAP5, SLC30A9, DNAJC19, SERF1B, AGPAT5, F11R, GCK, PSMD10, PCDHGB4, RALB, SULT1A3, NRG2, ITSN1, SLC2A9, VAV3, KTN1, MRPS27, PRDX3, FCRL3, BAG1, NBEAL1, OR9Q1, ELF1, CFAP410, MMP8,
SAP30L, SULT1C4, KCTD14, UCHL1, VASN, CDK7, NXT1, ADAMTS12, NEIL1, KCNAB1, JARID2, DUOX1, DPYSL5, MEDAG, PHC2, HSD17B6, GPC4, GALNT12, LCP2, CD55, RNASEH1, GLB1L3, MAGEH1, CXCR3, SLC30A5,
WDR4, ATP1A4, ECI1, TMPRSS13, SGMS1, PDIA3, TIRAP, TMEM250, CHURC1, VPS18, DNAJC7, PHC1, FASTKD4, ZBED5, TSPAN31, CDHR3, BCL2L1, SFTPB, CHCHD6, SH3D19, UBR3, RGP1, CDON, PPP2R2A, BAD,
TOP1MT, POLR2J3, CLP1, KIAA0319L, ELANE, PRKDC, OSBPL10, GP5, PI16, MGST3, AQP10, DNAH11, PSME3, ACBD3, KCNJ5-AS1, FUZ, H2AX, FNIP1, PRKRIP1, IL15RA, CMTR1, HDDC2, BDKRB2, CBX8, CCT3,
SLC4A9, MARVELD3, GAPDH, GSPT1, CAMKV, YIPF1, UBXN4, COPB2, GALNT4, CAMSAP1, MCTP2, GRB2, TIMM22, SCGB1A1, CDCA7L, YY2, KAT6B, PFN2, C19orf47, SMPDL3B, FAM86B1, B9D2, NT5C, DPT, CDK10,
ZNF100, CFC1, MMP15, CLINT1, ELOVL7, LTB4R, U2SURP, KCTD6, NPAS2, ANXA10, MAN1B1, YARS1, AGAP5, HSPBP1, SNRPE, IRF8, SYNGR2, PDCD1LG2, CCL11, SNAP47, IFT172, SFI1, ARFIP2, SLC46A2, RBM4,
LSM4, DUOXA1, SERPINA6, TXNDC16, TSR3, RSU1, BMP5, TRA2B, ALG13, PDHB, TREM1, HIGD1A, PPOX, GJD3, ICAM1, IDH1, UVSSA, MRTO4, LARGE1, MOCOS, STX8, FOXP4, VPS16, WASHC4, SAT2,
EIF3I, SOX7, CYRIB, AHCYL2, RASSF6, CHST11, GMFG, NUDC, H2AC20, RMI2, PARP14, TEAD3, MAEA, TXNL4A, GPRC5A, NELFB, GRB7, MEX3C, FAM133B, ZNF486, YJU2B, NCEH1, EMP3, USP6NL, NOMO1,
ANGPT2, PEX10, LAMP3, XYLB, CHFR, SFTA3, PRKG1, SNRPD3, FUT7, NLGN4X, PPP1R3D, S1PR1, RECK, CAPNS1, TRHDE, RPL7A, STARD3, BAIAP2L1, ARPP21, NTNG1, UBA52, LRFN4, FGF10, ZFAND5, KCNK17,
POU2F1, EBAG9, RPL6, ADGRG3, IL17RB, NUP88, WWC3, SERF1A, CTBP1, DCAF12, ARL6IP4, RHOT1, SLC26A3, KIAA0753, DCN, WWP2, ZNF777, PDIA5, CLN3, ZG16B, ZNF394, FNDC3B, WDR45, ZNF500, MFSD1,
BAZ2A, SOX2, CCDC93, TMED7-TICAM2, PAEP, ECE2, AURKB, SLC26A6, BRME1, SLC39A4, NARF, EHF, CAV1, ZNF33A, DUSP23, RIPK4, TERF2IP, BACE1, ERO1A, H3-4, SLC30A7, FAABTP, EGLN2, RBMS3, MAN2B1,
GUCY1B1, NTN4, TUBA4A, ZNF365, EPHX2, RAB39A, WFIKKN1, ARHGAP5, CCDC78, MAPKAP1, SYNCRIP, POFUT3, UCK2, H2BC15, MLEC, UQCRH, SNRPA, LTAP1, CCN4, SNRNP35, NR5A2, AFAP1L1, CDC37L1, GGCT, SFXN1,
RIN1, CRBN, TRIP13, AVPR2, IL33, HINFP, ATP12A, NUDT4, CEBPG, FAF2, KCNE4, ENTPD1, TRAF6, REC8, ZNF343, VWF, SH2D3A, SKP1, GHITM, BCL3, TXNRD1, ATG9A, CLN6, KLF13, CBFA2T3,
ATG13, CAMK4, HDAC1, LTC4S, TBXA2R, ARL6IP5, USP54, AGER, ANKRD26, FOXQ1, JAM2, C18orf32, DEFB119, FOXB1, NAMPT, PDIA4, ADAP1, IPO5, FNTA, NT5C3B, TIPE1, ZCCHC4, TRIM35, B3GNT9, PLRG1,
MUC4, PITX2, WRAP73, TBXAS1, ZC2HC1C, COLQ, KCNJ5, RPL36A, KLF1, GADL1, ID2, ASPH, DNAJB2, BHMT, FAIM2, MACROD2, RDH14, DNMT3A, POLR2J2, UBE2E3, CHST15, MARCHF7, ARHGAP42, ARHGAP22, SOCS2,
SCNN1B, SEC22C, ZSCAN1, NF2, HHAT, DBF4B, PTP4A3, TRIP10, CD63, POLK, CORO1C, DNAJC11, DEGS1, BCL2L14, NIPSNAP1, EXD3, S100A11, ZP3, SP7, UCHL5, SERBP1, RAD51B, OARD1, EMC2, SETD3,
COL28A1, SLC25A43, ASB3, GORASP1, GIT1, CDH16, SLC39A1, RBM6, SERF2, CELF4, STOML3, SLC27A3, MORF4L1, CPVL, MINDY1, RBCK1, RBKS, CNPY3, LTA4H, IFNAR1, CDC42EP3, FCN1, PSMB1, ITGA9, QCR10_HUMAN,
AKAP19, SERPINB3, SFTPA2, SLC39A12, SDHAF2, SOX13, C1QTNF7, CFAP52, DLG3, TIMM17A, CDK5RAP2, RCAN1, METAP1, JHY, KRABD1, SMU1, GOPC, YIPF3, GGT1, PCYOX1, TNFRSF25, PRKAB1, CBLB, DHPS, TMEM69,
NECAP1, PDCD2, MRPS2, ATRN, POR, INMT, QPCT, WNT2, SELENOM, GATAD2B, COMTD1, MON1B, ZNF597, MFAP1, RPL15, KCTD20, SC5D, SUV39H1, EXOC3L2, MRAS, MAGEF1, FURIN, SNX11, INTS10, PSME1,
SFR1, GAREM1, CSK, RPRD1A, TYMP, RCAN3, MMAB, SLAMF7, TRAIP, AK9, CD28, TAAR1, COPS3, CRIPAK, VWA3A, FHL1, TMEM18, GAGE2D, DPP9, DTHD1, FOXRED1, TPT1, MCAM, PYHIN1, RBM14,
NABP2, DNAI4, FKBP1A, MBP, HAT1, P4HB, CYBRD1, CRIP2, ACKR2, FRMD8, MUC22, TBPL1, DNTTIP1, DPAGT1, TUBB4B, MAPK1, USP30, FBXO6, DDX1, PFKL, ZNF619, FYCO1, TCN1, SLC6A4, GMPR2,
TRIM22, TPX2, P2RY1, KANK2, MYO1C, PDE5A, EFEMP1, ABCD2, SFTPA1, TMED4, DUSP14, PTMA, QARS, HSD17B4, CD300C, AARS2, RAB11FIP1, GAS7, MCMDC2, TSC22D4, AMZ2, SLC44A1, CARF, TSPYL2, IFT70B,
SETD4, EGLN1, CCND3, ADGRF1, TMEM237, FTO, VOPP1, RABGGTA, TRPM4, SDC4, REEP2, SDS, G0S2, POLL, COQ6, CENPW, CAPN15, N4BP2, NUSAP1, ZNF841, NEK10, CARS2, FKBP7, FOXJ2, CDIP1,
FOXA1, COQ5, PRMT1, H1-10, ATP5IF1, NAPG, AARSD1, TNFRSF19, SURF2, PAX9, SLC16A5, GALNT3, FOXF2, ZNF689, TOX4, VPS33A, TIPRL, SLC25A22, TMEM160, OPALIN, COCH, SUMO2, EIF2B5, FLNC, UBQLN1,
METTL6, FAM162B, A8K854_HUMAN, CHST9, HYDIN, SF3B3, NAGA, CHST6, MXD1, CRISP3, TBC1D20, OAS2, DECR2, CELF1, IGSF6, MISO1, KCNT2, SCNN1A, CCNQ, HYOU1, GPSM3, ABCB9, METTL17, SNRNP25, CREB3L2,
MAP2K3, SMAP2, CCL13, CERT1, KCNRG, TRMU, BST1, DIS3, SUSD1, EGFLAM, CPM, CABLES1, PSMD11, RPL7, IL24, FZD2, ANXA8L1, PRSS23, EIF4A2, PPA2, RPS6KB1, NSUN2, PRDX2, COX7C, TRIM41,
MKS1, MYSM1, IFNGR2, GYPE, NINJ1, PCDH20, NDUFA5, LOX, KIF23, SLC16A11, IFT22, CHST14, MEOX2, HGF, BOD1, EPN3, TCTN3, SDR16C5, SLIT2, CACNA1C, BBOF1, NANS, CD300LG, NUCB1, HNRNPD,
TARS2, SLC44A3, CALD1, MAP3K7, ACE2, PPIA, CHTF18, CSNK2A1, DOHH, ZNF692, METTL22, SESN3, FOLH1, GPD2, USP15, NUTF2, CALM1, SNRPD2, TRAF4, IGFBP7, PCDHA5, TNFAIP1, IL6R, MYLK, CTF1,
CSNK1A1, NPEPPS, MARCHF9, COQ4, GOLT1B, MS4A2, CYP2W1, PDLIM3, ATXN7, ADAMDEC1, SDCCAG8, TMEM268, ZNF782, PTGS2, PXMP4, NKX3-1, PIAS4, GUK1, HSD17B13, KCNK2, CTLA4, ING3, PIMREG, PTGER3, TSPAN6,
MESP1, EXD2, CYP4X1, DEFB127, NAPSA, VAMP8, FECH, TMEM79, ADIPOR2, SULT1A4, DCAF16, SPAG5, TUBB3, BBS10, FA2H, FASTKD5, FOXP1, EIF4B, CALN1, PRR4, ABHD1, RBM7, CNBP, COPRS, RPL13A,
LCOR, PARD3, CCBE1, PDE10A, TNIP1, TWF1, STIP1, SLC24A1, MASP1, LGALS3BP, ME2, HCFC2, CA4, PDCD2L, TAF1C, SYTL2, HEY1, FHL5, SUCLG1, PRKAA1, ZBED8, RPUSD2, CPNE3, UBLCP1, GFRA1,
ANXA5, ZNF438, SNX24, MPPE1, GFI1, KDM7A, UBE2N, ATP1B3, LRG1, MIER2, IDH3B, GALK1, MPP1, TBC1D31, KPNA1, TMCO1, SLC2A1, DDX42, ATP5F1A, PDGFB, ACVR1, COPS7B, TWIST1, FOXJ1, GPN3,
MAX, AIF1L, FANCD2, ACAD9, XRCC6, TMEM219, GPR4, PELI2, RTN4R, ACOX1, CEP72, GTF2A2, POLR3D, FBXW11, NAT1, H2BC10, MS4A3, USP21, CA12, SMARCA4, RILP, ARID4B, MGST2, RPL35, C5AR2,
SLC39A8, PPP1R16A, ATP6V1E1, NR2F6, CALM2, ZNF226, ABHD14B, PHYHD1, ALDOA, OXA1L, MOB4, IMPACT, RALGAPB, CFL1, BCAS2, TMEM50B, TLCD3A, CHPF2, LHFPL6, TARS1, FMO2, DNAH5, DGLUCY, DHDDS, CSNK1E,
ANGPT1, KIF16B, TOP3A, STT3A, NPNT, KCNA10, RBM47, CHRDL1, PRORP, EXOSC2, SNX27, GCAT, MARCO, RRS1, ABCA6, RAB3B, PHLDB2, GTF2H1, CTNNBIP1, SSH2, CDC50A, BIN3, BAK1, PEX19, NUF2,
SSPN, PCDHGA1, ODAM, KPNA5, TICAM1, LRP8, IL17RE, COL6A5, C1orf162, HMCES, H2BC6, IKBKG, CHD8, PNLIP, DIAPH1, CHKB, SHOC2, P2RY2, PTK2, CTH, ARHGEF15, TMEM14A, AKR1E2, HNRNPF, PCYOX1L,
ZSCAN2, LLGL2, VPS35, DEFB104B, RERG, PAX6, TSLP, VKORC1, PELP1, ASTE1, CCSER2, IL17C, SEC14L1, MCUR1, SLC26A1, NUP62CL, NGRN, RGS16, SAR1A, LUM, PLEKHG7, ZNF84, CETN3, DNAH2, WWC2,
CUL4A, ZC3H7B, ZNF561, SPIN1, MCM2, ALS2CL, MMP3, TARS3, UCP2, ATP5MK, PYCR3, LGALS1, LIMS1, ZNF493, SEPTIN7, TSN, PRMT9, MED29, ZNF649, IRF2BP2, PRDX5, RBM10, ABL1, NOP9, CYP2F1,
STAU1, RPL17, RNF123, CBX6, GPR68, HMGN3, GNAI1, SCRN2, KRTCAP3, MIF, CAMKMT, PSMC4, RCN3, TXNDC5, TMEM223, CD44, C1orf116, GEMIN8, RBM34, ITCH, DRG2, CKMT1A, CD300LF, MIOS, GPATCH2,
TRIM7, ZBTB41, ZBTB33, ATG3, SMARCAL1, AREL1, CCAR1, HBA2, RENBP, E2F8, SDSL, IST1, NUMA1, AKAP10, HIBADH, ARRB2, CLTA, EXOC3, MTRFR, YAP1, SP2, SQSTM1, PIGH, PNMT, PDXDC1,
SHH, SATB1, PCNA, PLEKHB1, MTPN, COLEC11, CXCL17, GLYATL1, NOL11, DHRS4, ABCD3, THUMPD1, ERP29, BYSL, P4HTM, EPS8, TNFSF11, RHOQ, MTMR6, SH2D1B, SINHCAF, SNAI3, INPP5D, TMED3, HDAC8,
MS4A8, MRPL28, ESS2, TACR1, SRF, EIF3H, KIT, MECOM, SP3, DIPK2A, SNX8, EFHD2, CLEC4A, RGS17, BCKDHA, VASP, DACH2, ATP5F1D, P2RX5, OPA3, HMOX2, NLRC4, MAP1B, UQCR11, RTN1,
CCDC25, FNBP1L, CCDC124, TSLIG2, UGT2A1, APOC2, TRAPPC6A, MED25, SYPL1, PSMD7, MXD3, HAVCR2, RPL3, ZNF671, CLXN, SPTSSB, RAMP1, RAB18, ITGA2B, UQCRFS1, SLC6A2, CLDN22, OLR1, FBLIM1, NUP160,
TICAM2, SYTL1, TACR2, EDIL3, MGAT4B, DLST, TMEM167A, ENOSF1, UBOX5, RNF138, CCDC28B, GPR20, NDUFB3, PIGG, LIPT1, WDR77, KLF2, RAD9A, MSRA, NME7, CHCHD2, FGF13, RSL1D1, THBD, LAMTOR3,
GFOD2, LRRC25, MGLL, TNFSF9, MKLN1, PUS3, RRM2B, DNAH1, FOXF1, DDC, ITLN1, MARVELD2, KDM8, CPLANE1, PTCH1, DRD2, DNAAF6, TECPR1, MBD4, KXD1, NDUFS6, DCTN1, CISD1, CEP112, TRIT1,
PPIE, ATP5MC2, PIAS1, PLEKHG3, ALG11, ELF5, RECQL, TPSAB1, FGF5, VTN, LIMS2, LIMK2, STEAP4, MAFG, BIRC5, MRPS25, TRAPPC11, HTR2A, FCN3, UAP1L1, SNAPC2, TAF12, TP53INP1, THEM5, CDS1,
SLC5A9, RHOBTB2, FMO3, NEDD9, RBM42, PDLIM4, APOC1, LONRF3, CASP7, AOC3, CARS1, RACK1, VCAN, ATP6V1B1, MMACHC, CDK5RAP1, SIRT3, ATF4, SCOC, CEP85L, CNTF, LAD1, EIF6, ELMO1, ID1,
ALDH4A1, GSDMB, OTUB2, PIGO, RNF170, ARSI, TOMM40, MXI1, ZNF34, NR2F1, FCGR3A, KITLG, ARF3, XIRP1, ANAPC16, F2RL3, SLFNL1, WDR18, POLD2, OSBPL6, CHGB, CRB3, CIRBP, PTCD3, PSMC1,
DDX31, PYGB, CLCN2, C3orf52, OCLN, CPA3, ACTG1, ZSCAN25, UNC5C, PSMA5, PPP1CA, SF3A2, TALDO1, NUP43, RPS7, HP1BP3, TTC17, CUTC, SUPT6H, GATD1, ZFP62, TLR3, SHISA5, CALB1, TSC22D1,
XAB2, YIPF6, CLDN5, CFAP221, GMNN, SRSF2, CD302, LMBR1, GNA15, FLT1, KLHDC3, CUL9, GADD45A, EIF2B2, VGLL4, FBF1, METTL3, HNRNPDL, CD180, PAAF1, MAP1S, MTUS1, DKK2, PPP2R3A, MARS2,
DYNC2I2, WDR19, RAB40A, GCNT2, TRIM14, PBX2, API5, CEP131, NOL4, NME1, SLC31A1, VKORC1L1, LCMT1, ZFYVE19, RPS15A, AGBL2, RPLP0, SULT1E1, CCN1, MTARC2, SNTB1, DIMT1, GSR, MLYCD, DDX59,
ZNF19, EXT1, DRC3, MAD2L1BP, ZBTB11, ASB14, DUSP26, MPHOSPH6, NHERF2, ETV7, ALYREF, GPRASP2, B3GALT5, EPB41L3, NOX4, PFN1, NLE1, TNFAIP6, PIGC, DOCK8, CRK, KLF4, IFI44, EIF2S2, ZMYND8,
NDUFB8, PTGES3, BDKRB1, HBG1, RPS4Y1, THOC6, CLEC7A, H2BC4, RNF141, CKS2, PITRM1, JUP, MYL6, NDUFV2, ETFA, CCN5, ZNF24, BPIFB1, ORAI3, NDUA7_HUMAN, TMEM139, RPS6KL1, NUDT16L1, AGR3, STK11,
J3QL51_HUMAN, ALKBH4, NOS3, UBE2T, RPL26L1, GBA2, CDH26, PHF8, ZNF641, SIGIRR, PLAU, VAC14, PQBP1, SF3A3, MRPS33, METTL14, DNALI1, SIK1, LRRC18, RNF185, DDB1, TMEM165, SLC39A6, PCBP4, CISH,
TMEM184A, TLE3, STBD1, CRYZ, PEBP4, SYT17, CDC50B, B4GALT6, IFT57, EFCAB6, SMCHD1, PLPP1, PDXP, MMP13, RNF128, HPS4, NCOA7, KHK, NUDT6, SLC27A4, ACBD6, CTSH, CNGA4, MRPL40, ZNF17,
FERMT3, XPNPEP2, DYNLL2, YY1AP1, EFNB2, E2F6, SRPRA, DUSP22, AKAP7, CRACR2A, MMP28, NAPA, ERCC1, GLI4, STAT2, EEF2KMT, NFKBIB, GPT2, FXYD6, ATP5F1C, CST7, RAB37, EIF1, GADD45G, SFTPD,
TBXT, PLA2G1B, PITHD1, HVCN1, COG1, PLPP5, SLX1B, C1QBP, RBMS2, ZNF555, CD200R1, POLR2M, TTLL7, GULP1, SLC28A3, MMP14, ACOT2, CD276, DEFB106B, AQP3, PCSK1, KATNBL1, MTNAP1, MANBAL, RND1,
H2AC7, CD207, TBC1D8, ZNF444, HARS1, SDF2, RAB7A, NOLC1, CRKL, TPD52L1, PAFAH1B3, SLX1A, CHMP4B, CLCN3, GNB1L, NUDCD2, ZC3H14, BAG3, HHIPL2, THBS3, RPRM, HBG2, CASP6, TRH, STRN3,
MPZL2, VTI1A, FOSL2, FOXA2, WDR72, PUM2, SRXN1, GYPA, SBSPON, DSTN, CEP19, TRMO, ZNF615, ESM1, APCDD1L, GUSB, GLYCTK, UBE3B, DEFB106A, RTKN2, UFC1, TGFB2, PTPN20, HSPD1, CPXM2,
ZNF283, ATF3, GOT1, MED6, GFUS, CDK17, PPP1CB, UBIAD1, B4GALT5, SPATA13, KRAS, DRG1, ADH7, MSI2, PREB, MRPL27, APEX1, C4BPA, SIRAL1, MUL1, LRRTM2, B4DKV0_HUMAN, CCL25, MRPL4, YBX3,
MAF1, NDRG1, CYP4F2, AQP4, OSM, CXCL16, ATG4D, CTSF, RFESD, EIF4A1, ASCL1, GATAD1, TAPT1, CTPS2, SNCB, TRIM47, C1D, HGSNAT, TINAGL1, STAM2, SESN1, EHD2, VPS29, CCNB1IP1, JTB,
ZKSCAN1, VCPIP1, VPS26B, CFAP91, BATF3, FBLN5, RBFA, PIK3C2A, HSPA6, SMO, SMPD4, MYH14, CNR1, CCKBR, TM4SF1, TGM6, POLA2, CMTM3

Term: respiratory system
A system of organs subserving the function of respiration and in air-breathing vertebrates consisting typically of the lungs and their nervous and circulatory supply and the channels by which these are continuous with the outer air.
Identifier: BTO:0000203
Parent terms: part of whole body
Child terms with annotated genes: lung (2307); respiratory mucosa (8); trachea (506)
